Transcription factor: CLOCK (clock circadian regulator)
Species: Homo sapiens
Database: ChEA3 tissue library, hematopoietic
Content: genes co-expressed with the factor in samples of this tissue

Co-expressed genes (300):
CTD-2553L13.7, RP11-290P14.2, RP11-76H14.5, PER3, ARL6, ATP5MGP7, AL008723.1, GALNT7, RP11-611L7.2, RFPL1, WIF1, ULK4, UACA, DAP3P1, AC123900.2, DEFA11P, AC005040.3, AGO4, OGA, RP11-613C6.4, EDA2R, RBM22P4, ATP6V1B1, RP1-102E24.9, AC074141.1,
ARL14EPL, TRAF5, ERCC4, DNAJC28, PDZD2, TCTN2, AC009961.5, VWA2, RP11-360O19.5, EXOC2, THAP6, RBP5, MEIS1, NF1P12, PLSCR4, RPS3AP47, CHRM3, COPG2, ZNF271P, UTS2, OR2AT1P, ZNF570, ARID5B, DNAJB14, RP1-190J20.2,
RP11-644F5.10, PRORY, WASHC2FP, VIPAS39, FAM13A, SOCS6, RP11-1166P10.8, ETNK2, OR1S1, ZNF92P1Y, SUMO2P6, INSIG2, ERG, SHOC1, PGM2L1, ZNF699, ZNF891, AC073465.3, RP11-224P11.1, ZNF214, RP11-274B21.12, MICE, RICTOR, PLSCR2, RP11-55J15.2,
RARRES2P4, AC016292.3, RTN3P1, RP11-368M16.6, TBC1D12, CYP2AB1P, S100A11P1, RP11-83M16.3, AC069282.6, RP11-140L24.3, PTCHD3P1, OR5BS1, PRR4, CYP4F35P, FAHD1, RGL3, RP11-241I20.4, PAEP, ZNF577, COPB2, RP11-252I14.2, TLK2, HLF, AC097523.1, CTC-448F2.3,
TEX21P, DENND1B, RAPGEF2, B3GAT2, SLC30A2, RP11-157L10.1, RP11-699A7.1, ZNF736, RSPH9, RP11-466F5.3, INO80D, RP11-128B16.5, WASF3, NPPA, TMOD2, RP11-639F1.1, SLC9A7P1, ANKRD33B, RP5-1087E8.2, AC074141.3, ZNHIT6, GLP1R, DNAJC19P6, RAB39A, PSD,
BRICD5, UBE3D, ZNF669, COX15, GLYATL1B, AF146191.1, OR6R2P, HYI, OLAH, RP11-414C16.1, GS1-124K5.9, MNS1, ST13P10, ARF6, TNNT2, COPS6, RAMACL, TMTC3, SNRPD2P1, C1orf105, RPL12P17, RP11-326A13.3, FAT4, P2RY12, ZNF675,
RPL21P136, GGTLC2, RP11-274M17.2, HOOK3, MRRF, CCDC40, ZNF799, KATNBL1P4, RPL23AP91, RP11-605P22.1, ZNF969P, Z97634.3, FOLH1B, RP11-639F1.2, RP5-882O7.4, ACER1, RP11-509M23.1, RPL23AP18, CTC-281F24.2, ATPAF1, DEMA1, ASAH2B, LUZP2, GADL1, PSG5,
AC008074.1, RMI1, CELP, CDKL3, CCDC62, TCF23, MTMR9LP, HIPK3, RP11-33I11.3, POPDC1, UGT8, KCNC4, RP11-269M20.1, ZNF300, PLA2G10, MTRES1, MTND4P30, CTSLP2, PIK3C2A, CDCP1, DNM3, ADAM29, RP11-313E19.1, ST8SIA1, GTF2IRD2,
RP11-397E7.4, COQ6, SPIRE1, C16orf96, SLC16A9, ABCC9, MED15P7, RB1CC1, ST13P6, CH17-140K24.8, MAPT, RP11-571F15.2, MPPED2, TMEM80, EEF1A1P25, RERG, SLC19A4P, AKNAD1, GTF2IP11, TBC1D32, LLPH, ZNF843, NECAP1, CYP17A1, CTD-3006G17.2,
NPFFR1, KIF25, WASHC2EP, SCN7A, CFAP44, TMPRSS4, EFCAB12, COMMD3-BMI1, AUH, CLASP1, TMEM220, PDE4DIPP1, ABCC6, AC018463.5, KANSL3, AMD1, MTRF1, SHLD2P1, SLC35E4, ZFYVE9P1, AC074019.2, STRC, FBXO3, RP1-223H12.5, AC009967.3,
RPLP0P2, CA6, FAM111A, CEP76, COA1, POLR3A, RSPH10B, TFB1M, RNF207, RSPH10B2, EEF2K, DELEC1, RP4-730K3.3, ZNF346, SPAAR, ADGRD1, SETX, CNTNAP5, R3HDM1, LRRC8E, PPP1CB, IQGAP2, DCK, MED12L, AC073476.1,
AC009502.1, KCNE1, RP11-415K20.1, ISG20L2, MRPL39, ANKS3, AC004985.12, LRRC49, SLAIN1, TM4SF19, HERC2P5, RP1-76C18.1, UGT2B15, RP11-58E21.1, XKR9, RABIF, B3GNT6, CICP12, MCMDC2, CFTR, MRPS14, NPTXR, IGHVII-28-2, SLC6A4, SPATA6L
